# HBA2

Organism: Homo sapiens
Source: Enrichr library BioPlex 2017
Set type: proteins that physically interact with the named protein or belong to its complex
Resource: http://bioplex.hms.harvard.edu/

Genes (25):
- MANSC1 (MANSC domain containing 1)
- PGPEP1 (pyroglutamyl-peptidase I)
- SLC2A14 (solute carrier family 2 member 14)
- NDUFAF5 (NADH:ubiquinone oxidoreductase complex assembly factor 5)
- UGT2A3 (UDP glucuronosyltransferase family 2 member A3)
- GDPD1 (glycerophosphodiester phosphodiesterase domain containing 1)
- TNFSF8 (TNF superfamily member 8)
- MSL2 (MSL complex subunit 2)
- UPF3A (UPF3A regulator of nonsense mediated mRNA decay)
- HSPA8 (heat shock protein family A (Hsp70) member 8)
- PNKP (polynucleotide kinase 3'-phosphatase)
- AGA (aspartylglucosaminidase)
- NUFIP1 (nuclear FMR1 interacting protein 1)
- MACROD1 (mono-ADP ribosylhydrolase 1)
- GADD45B (growth arrest and DNA damage inducible beta)
- H2BC11 (H2B clustered histone 11)
- HLA-DPA1 (major histocompatibility complex, class II, DP alpha 1)
- NXPH2 (neurexophilin 2)
- FCGR1A (Fc gamma receptor Ia)
- MAPK6 (mitogen-activated protein kinase 6)
- IGSF8 (immunoglobulin superfamily member 8)
- GSTT1 (glutathione S-transferase theta 1)
- FCGRT (Fc gamma receptor and transporter)
- GBP2 (guanylate binding protein 2)
- PLXNB1 (plexin B1)
